Proximal myopathy
Homo sapiens, DisGeNET, all sources

UMLS: C0410198
Class: Disease or Syndrome

Score below 0.1, mostly text-mined (8):
CAV3, MYH2, MYH7, SCN4A, VCP, MICU1, HT, DOK7
